Organism: Drosophila melanogaster
Source: Alliance of Genome Resources disease annotations
Evidence codes: IEA electronic annotation

Associated genes (1):
- Egfr (Epidermal growth factor receptor): implicated via orthology, IEA based on ERBB3 (Hsa)

Disease: lethal congenital contracture syndrome 2
A lethal congenital contracture syndrome that can be that has material basis in homozygous mutation in the ERBB3 gene on chromosome 12q13.
Identifier: DOID:0060560
Synonyms: LCCS2; multiple contracture syndrome, Israeli-Bedouin type; multiple contracture syndrome, Israeli Bedouin type A
Parent terms: is a lethal congenital contracture syndrome
